Gene-disease associations from all sources, text mining included, DisGeNET
Organism: Homo sapiens

sparse facial hair: RMRP
splenomegaly massive: RHAG
stage I thymoma: GAPDH, DAP3, VNN2, MTA1
stage IA breast cancer: ERBB2, PALB2
stage IA non-small cell lung cancer: CEACAM5, SMUG1
stage IB cervical cancer: CD44, TP53
stage IB non-small cell lung cancer: MET
stage II melanoma: TYR, BRAF, CXCR4
stage II thymoma: GAPDH
stage III cervical cancer: CD44, TP53
stage IIIB melanoma: BRAF, IFNA2
stage IIIC melanoma: WWP2
stage IV Wilms tumor: PDGFRB
stage IV esophageal cancer: ERBB2, PER2, RGS22
stage IV hypopharyngeal cancer: TP53
stage IV pancreatic cancer: BRCA2, EPHA2, TYMS
stage IV thymoma: GAPDH, DAP3, VNN2
stage IVA gastric cancer: TNF, USP9X
stage IVC anaplastic thyroid cancer: BRAF
stage, Kaposi sarcoma: PCNA, PPP1R2C
stage, chronic lymphocytic leukemia: BCL6, CRY1, FCGR2B, ABCB4, SEMG1
stage, nasopharyngeal cancer: NPC1
stage, rectal cancer: TYMS
stage, renal cell cancer: MUC13
stage, retinoblastoma: CBR3-AS1
stage, vulvar cancer: SMUG1
stress related disorder: PDE4B
sucrose-phosphate synthase activity: TBX4
syphilis infection: EXTL3
temporal pain: APP, MC1R, MPDZ, ACE2
testicular embryonal carcinoma and teratoma: KIT, TP53, SMUG1
thyroid cancer lymphoma: MIR146B
thyroid nodule solitary: RET
toe necrosis: HIF1A, TEK
tonsillopharyngitis: CRP, RPL4
tuberculosis chronic pulmonary: FHIT
tubular adenomas and adenocarcinomas: CDKN2A, MLH1
tumor miofibroblástico peribronquial congénito: NTRK3, ETV6, CD6
type B thymoma: TTR, CD274
ulcerative colitis-associated low-grade dysplasia: TP53
